18S rRNA cytidine N-acetyltransferase activity
Dictyostelium discoideum, Gene Ontology annotations

Catalysis of the reaction: a cytidine in 18S rRNA + acetyl-CoA + ATP + H2O = an N(4)-acetylcytidine in 18S rRNA + ADP + phosphate + CoA + H+.

Identifier: GO:1990883
Parent terms: is a N-acetyltransferase activity; is a catalytic activity, acting on a rRNA
Aspect: molecular function
Evidence codes: IBA biological aspect of ancestor; IEA electronic annotation

Genes annotated directly (1):
- nat10 (hypothetical protein): enables, IBA; IEA
